Organism: Drosophila melanogaster
Source: Gene Ontology annotations
Aspect: molecular function
Evidence codes: IPI physical interaction

Genes annotated directly (2):
- ago (archipelago): enables, IPI with puf PMID:24173801
- Myc (Myc): enables, IPI with puf PMID:24173801

GO term: ubiquitin-specific protease binding
Binding to a ubiquitin-specific protease.
Identifier: GO:1990381
Synonyms: deubiquitinase binding; deubiquitinating enzyme binding
Parent terms: is a protease binding
